scaffold protein binding
Homo sapiens, Gene Ontology annotations

Binding to a scaffold protein. Scaffold proteins are crucial regulators of many key signaling pathways. Although not strictly defined in function, they are known to interact and/or bind with multiple members of a signaling pathway, tethering them into complexes.

Identifier: GO:0097110
Parent terms: is a protein binding
Aspect: molecular function
Evidence codes: IBA biological aspect of ancestor; IDA direct assay; IEA electronic annotation; IPI physical interaction; ISS sequence or structural similarity; NAS non-traceable author statement

Genes annotated directly (54):
- OXSR1 (oxidative stress responsive kinase 1): enables, IPI with CAB39 PMID:21423148; IEA
- MAP2K2 (mitogen-activated protein kinase kinase 2): enables, IPI with UniProtKB:Q61097 PMID:10409742; IPI with DLG1 PMID:21615688; IEA
- NLGN4Y (neuroligin 4 Y-linked): enables, IPI with SNTG2 PMID:17292328
- CIT (citron rho-interacting serine/threonine kinase): enables, IDA PMID:17474715
- PDE4D (phosphodiesterase 4D): enables, IPI with UniProtKB:Q9WVC7 PMID:15182229; IPI with RACK1 PMID:20819076
- SCN5A (sodium voltage-gated channel alpha subunit 5): enables, IPI with CAV3 PMID:17060380; IEA
- ATG4B (autophagy related 4B cysteine peptidase): enables, IPI with BANK1 PMID:23555801
- TREM1 (triggering receptor expressed on myeloid cells 1): enables, IPI with TYROBP (occurs in monocyte) PMID:11602640
- VIM (vimentin): enables, IPI with PKP1 PMID:10852826; IPI with PKP2 PMID:10852826
- KCNA5 (potassium voltage-gated channel subfamily A member 5): enables, IPI with DLG1 PMID:12970345; IPI with FHL1 (occurs in cardiac atrium) PMID:18281375
- KCNH2 (potassium voltage-gated channel subfamily H member 2): enables, IPI with CAV1 PMID:18923542
- NOS1 (nitric oxide synthase 1): enables, ISS
- FYN (FYN proto-oncogene, Src family tyrosine kinase): enables, IPI with BANK1 PMID:23555801
- NLGN1 (neuroligin 1): enables, IDA PMID:17474715
- CACNA1G (calcium voltage-gated channel subunit alpha1 G): enables, IPI with CAV3 PMID:21084288; IEA
- PLCG2 (phospholipase C gamma 2): enables, IPI with BLNK PMID:11606584; IPI with UniProtKB:Q9YGC1 (occurs in B cell; has input BLNK) PMID:11606584; IPI with BANK1 (occurs in B cell; happens during B cell receptor signaling pathway; occurs in perinuclear region of cytoplasm; occurs in B cell) PMID:23555801
- KRT18 (keratin 18): enables, IPI with PKP1 PMID:10852826; IPI with PKP2 PMID:10852826
- UBTF (upstream binding transcription factor): enables, IPI with IPPK PMID:23203802
- TCOF1 (treacle ribosome biogenesis factor 1): enables, IPI with IPPK PMID:23203802; IBA
- AKAP5 (A-kinase anchoring protein 5): enables, IPI with UniProtKB:P31016 PMID:10939335
- SHANK3 (SH3 and multiple ankyrin repeat domains 3): enables, ISS
- PHF6 (PHD finger protein 6): enables, IPI with PRPF8 PMID:22720776
- MAP2K1 (mitogen-activated protein kinase kinase 1): enables, IPI with UniProtKB:Q61097 PMID:10409742; IEA
- KRT15 (keratin 15): enables, IPI with PKP1 PMID:10852826; IPI with PKP2 PMID:10852826
- CACNA1H (calcium voltage-gated channel subunit alpha1 H): enables, IPI with CAV3 PMID:21084288; IEA
- SRC (SRC proto-oncogene, non-receptor tyrosine kinase): enables, IPI with CAV1 PMID:25006397; IEA
- CASP8 (caspase 8): enables, IPI with FADD PMID:21785459
- TREM2 (triggering receptor expressed on myeloid cells 2): enables, IPI with TYROBP (occurs in myeloid dendritic cell) PMID:11602640
- CHUK (component of inhibitor of nuclear factor kappa B kinase complex): enables, IDA PMID:23776175; IEA
- ITPR2 (inositol 1,4,5-trisphosphate receptor type 2): enables, IPI with BANK1 PMID:11782428
- CD163 (CD163 molecule): enables, IPI with BANK1 PMID:23555801
- DSP (desmoplakin): enables, IPI with PKP1 PMID:10852826
- PSAP (prosaposin): enables, IPI with BANK1 PMID:23555801
- BRAF (B-Raf proto-oncogene, serine/threonine kinase): enables, IPI with IQGAP1 PMID:18567582
- SYK (spleen associated tyrosine kinase): enables, IPI with BLNK PMID:11606584
- YWHAE (tyrosine 3-monooxygenase/tryptophan 5-monooxygenase activation protein epsilon): enables, IPI with UniProtKB:Q61097 PMID:10409742
- IKBKB (inhibitor of nuclear factor kappa B kinase subunit beta): enables, IDA PMID:23776175; IEA
- KRT8 (keratin 8): enables, IPI with PKP1 PMID:10852826; IPI with PKP2 PMID:10852826
- XRCC6 (X-ray repair cross complementing 6): enables, IPI with BANK1 PMID:23555801
- GSK3B (glycogen synthase kinase 3 beta): enables, IPI with AXIN1 PMID:18593713
- HSP90AA1 (heat shock protein 90 alpha family class A member 1): enables, IPI with UniProtKB:Q61097 PMID:10409742
- CRIPT (CXXC repeat containing interactor of PDZ3 domain): enables, IDA PMID:17474715
- PARK7 (Parkinsonism associated deglycase): enables, IPI with FADD PMID:21785459
- ATP2B4 (ATPase plasma membrane Ca2+ transporting 4): enables, ISS
- NLGN4X (neuroligin 4 X-linked): enables, IPI with UniProtKB:P31016 PMID:11368788; IPI with SNTG2 PMID:17292328
- KCNQ1 (potassium voltage-gated channel subfamily Q member 1): enables, IPI with AKAP9 (occurs in heart) PMID:11799244; IPI with AKAP9 PMID:16002409; IPI with AKAP9 PMID:18093912
- CDC37 (cell division cycle 37, HSP90 cochaperone): enables, IPI with UniProtKB:Q61097 PMID:10409742
- STK39 (serine/threonine kinase 39): enables, IPI with CAB39 PMID:21423148; IEA
- IL6ST (interleukin 6 cytokine family signal transducer): enables, IPI with STAT3 (occurs in platelet) PMID:31145836
- KRT5 (keratin 5): enables, IPI with PKP1 PMID:10852826; IPI with PKP2 PMID:10852826
- LYN (LYN proto-oncogene, Src family tyrosine kinase): enables, IPI with BANK1 PMID:23555801
- MAP3K7 (mitogen-activated protein kinase kinase kinase 7): enables, IDA PMID:23776175
- NLGN3 (neuroligin 3): enables, IPI with SNTG2 PMID:17292328
- MYLK (myosin light chain kinase): enables, IPI with FERMT2 (occurs in mesenchymal stem cell) PMID:29496737

Genes annotated directly: enables, IEA (16):
- GIT1 (GIT ArfGAP 1)
- DLL1 (delta like canonical Notch ligand 1)
- NCK2 (NCK adaptor protein 2)
- BAIAP2 (BAR/IMD domain containing adaptor protein 2)
- GJA1 (gap junction protein alpha 1)
- DYNLL2 (dynein light chain LC8-type 2)
- ADCY5 (adenylate cyclase 5)
- CRK (CRK proto-oncogene, adaptor protein)
- NOS3 (nitric oxide synthase 3)
- PANX1 (pannexin 1)
- DYNLL1 (dynein light chain LC8-type 1)
- RYR2 (ryanodine receptor 2)
- GRIA1 (glutamate ionotropic receptor AMPA type subunit 1)
- GRIK2 (glutamate ionotropic receptor kainate type subunit 2)
- CAV2 (caveolin 2)
- KARS1 (lysyl-tRNA synthetase 1)

Genes annotated directly: enables, ISS; IEA (7):
GRM2, SHANK1, DLG4, GRID2, P2RY1, LRP4, GRM3

Complexes and other annotated entities (1):
- ADAM22 (ADAM metallopeptidase domain 22): enables, NAS PMID:38700985
